Organism: Mus musculus
Source: Alliance of Genome Resources curated wild-type expression (part 1 of 2)
Aspect: anatomical structure

Genes expressed here (732):
- Rarb: (TS16, RNA in situ) PMID:2556642; (TS15, RNA in situ) PMID:34254395; 6 more
- Lyz2: (TS17, RNA in situ) PMID:10381505
- Ube2i: (TS18, RNA in situ) PMID:11025202
- E2f6 (E2F transcription factor 6): (TS17, RT-PCR) PMID:14614146; (TS17, RNA in situ) PMID:14614146
- Zfp503: (TS17, RNA in situ) PMID:18351672; (TS17, RNA in situ) PMID:21945624
- Dcx: (TS15, knock-in reporter) PMID:21162077; (TS17, RNA in situ) PMID:21162077; 4 more
- Cnmd: (TS19, RNA in situ) PMID:21156168
- Shcbp1: (TS17, RNA in situ) PMID:26238476; (TS19, RNA in situ) PMID:26238476
- Ppdpf: (TS17, RNA in situ) PMID:26238476; (TS19, RNA in situ) PMID:26238476
- Chmp4b: (TS17, RNA in situ) PMID:37573008; (TS15, RNA in situ) PMID:37573008; 1 more
- Mir27b: (TS17, RNA in situ) PMID:19666532
- Sod2: (TS19, RNA in situ) PMID:21710439; (TS17, RNA in situ) PMID:21710439; 1 more
- Gadd45b: (TS17, RNA in situ) PMID:21843656
- Wdr62: (TS17, RNA in situ) PMID:20729831; (TS19, RNA in situ) PMID:20729831
- Ybx3: (TS19, RNA in situ) PMID:16954378
- Dpp9: (TS18, immunohistochemistry) PMID:28887018
- Rab11fip4: (TS17, RNA in situ) PMID:17089410
- Lin28b: (TS15, RNA in situ) PMID:34254395
- Cdc42ep4: (TS19, RNA in situ) PMID:26238476; (TS17, RNA in situ) PMID:26238476
- Etv4: (TS15, RNA in situ) PMID:9285689; (TS15, RNA in situ) PMID:12736217
- Maml3: (TS19, RNA in situ) PMID:26238476; (TS17, RNA in situ) PMID:26238476
- Plagl1: (TS15, RNA in situ) PMID:16193498; (TS17, RNA in situ) PMID:11578877; 1 more
- Cul5: (TS19, knock-in reporter) PMID:30269386
- Zfp24: (TS15, RNA in situ) PMID:18096443; (TS17, RNA in situ) PMID:18096443
- Rspo3: (TS17, RT-PCR) PMID:26238476; (TS19, knock-in reporter) PMID:16963017; 6 more
- Bach2: (TS17, RNA in situ) PMID:10669750
- Efnb2: (TS17, RNA in situ) PMID:7651410; (TS18, RNA in situ) PMID:7651410
- Dock6: (TS17, RT-PCR) PMID:26238476; (TS19, RNA in situ) PMID:26238476; 1 more
- Sox6: (TS17, RNA in situ) PMID:32107392
- Vcl: (TS19, western) PMID:36265686
- Smad7: (TS17, RNA in situ) PMID:26238476; (TS19, RNA in situ) PMID:26238476
- Ror2: (TS17, RNA in situ) PMID:14745966
- Hoxd11: (TS18, RNA in situ) PMID:22708793; (TS15, RNA in situ) PMID:9834182; 26 more
- Pam: (TS17, RT-PCR) PMID:26238476; (TS17, RNA in situ) PMID:26238476; 1 more
- Kcne3: (TS17, RNA in situ) PMID:26238476; (TS19, RNA in situ) PMID:26238476
- P2rx5: (TS19, immunohistochemistry) PMID:23271560
- Nsun5: (TS17, RNA in situ) PMID:23816522; (TS15, RNA in situ) PMID:23816522
- Dlk1: (TS17, RT-PCR) PMID:26238476; (TS18, RT-PCR) PMID:24860997; 3 more
- Rsrc1: (TS19, RT-PCR) PMID:39389973; (TS19, RNA in situ) PMID:21156168
- Tle5: (TS19, RNA in situ) PMID:24146773
- Gad1: (TS17, RNA in situ) PMID:11178105; (TS19, RNA in situ) PMID:11178105; 1 more
- Igfbp7: (TS19, RNA in situ) PMID:26238476
- Mrpl40: (TS17, RNA in situ) PMID:9790763; (TS17, RT-PCR) PMID:14614146
- Chmp7 (charged multivesicular body protein 7): (TS17, RNA in situ) PMID:37573008; (TS19, RNA in situ) PMID:37573008; 1 more
- Golgb1: (TS19, RNA in situ) PMID:28509431; (TS17, RNA in situ) PMID:28509431
- Hdac2: (TS19, RNA in situ) PMID:20979029; (TS16, RNA in situ) PMID:20979029
- Pmch: (TS19, RNA in situ) PMID:26238476; (TS17, RNA in situ) PMID:26238476
- Memo1: (TS17, RNA in situ) PMID:26746790
- Hgf: (TS15, RNA in situ) PMID:8982163; (TS16, RNA in situ) PMID:8681797; 1 more
- Fgfr1: (TS17, RNA in situ) PMID:1667382; (TS19, RT-PCR) PMID:26685160; 2 more
- P3h1: (TS19, RNA in situ) PMID:19652424
- Zbtb35: (TS17, RNA in situ) PMID:12163020
- Wnt10b: (TS17, RNA in situ) PMID:35831952; (TS19, RNA in situ) PMID:35831952; 1 more
- Efnb1: (TS16, RNA in situ) PMID:8903354; (TS18, RNA in situ) PMID:8903354; 2 more
- Tecr: (TS19, RNA in situ) PMID:26238476; (TS17, RNA in situ) PMID:26238476
- Bmp7: (TS17, RNA in situ) PMID:19393343; (TS15, RNA in situ) PMID:8792608
- Tbx2: (TS17, RNA in situ) PMID:26238476; (TS17, RNA in situ) PMID:12736212; 4 more
- Gli1: (TS19, RT-PCR) PMID:20920500; (TS16, RNA in situ) PMID:21384471; 28 more
- Osr2: (TS17, RNA in situ) PMID:26238476; (TS17, RNA in situ) PMID:11520675; 5 more
- Wnt2b: (TS19, RNA in situ) PMID:35831952; (TS15, RNA in situ) PMID:35831952
- Dgcr2: (TS15, RNA in situ) PMID:9107688; (TS17, RT-PCR) PMID:14614146
- Plag1: (TS15, RNA in situ) PMID:16193498; (TS17, RNA in situ) PMID:16193498
- Alkbh1: (TS19, RNA in situ) PMID:21072209
- Nsun4: (TS17, RNA in situ) PMID:23816522; (TS15, RNA in situ) PMID:23816522
- Ust (uronyl-2-sulfotransferase): (TS17, RNA in situ) PMID:26238476; (TS19, RNA in situ) PMID:26238476
- Rasgef1b: (TS17, RT-PCR) PMID:26238476; (TS17, RNA in situ) PMID:26238476; 1 more
- Kdr: (TS16, knock-in reporter) PMID:22129828; (TS14, RNA in situ) PMID:10473142; 3 more
- Nxn (nucleoredoxin): (TS17, RNA in situ) PMID:9119370; (TS19, RNA in situ) PMID:9119370
- Bmpr2: (TS17, RNA in situ) PMID:19393343
- Pitx2: (TS15, knock-in reporter) PMID:17166778; (TS17, knock-in reporter) PMID:17166778; 1 more
- Ptch2: (TS19, RNA in situ) PMID:26238476; (TS19, RNA in situ) PMID:9671585; 1 more
- Ubr1: (TS17, RNA in situ) PMID:9653112; (TS17, RNA in situ) PMID:10805755; 3 more
- Magel2: (TS17, RNA in situ) PMID:10915770
- Wnt7b: (TS17, RNA in situ) PMID:35831952; (TS15, RNA in situ) PMID:35831952; 1 more
- Snai1: (TS15, RNA in situ) PMID:1295727; (TS15, RNA in situ) PMID:9671584
- Avpr2: (TS19, RNA in situ) PMID:26238476
- Sox9: (TS17, immunohistochemistry) PMID:21162077; (TS19, RNA in situ) PMID:21384471; 7 more
- Irx3: (TS15, RNA in situ) PMID:24726282; (TS15, RNA in situ) PMID:10704856; 6 more
- Ift38: (TS17, knock-in reporter) PMID:23742838
- Igf1: (TS19, RT-PCR) PMID:1374351; (TS15, RT-PCR) PMID:1374351; 3 more
- Foxf1: (TS19, RNA in situ) PMID:26238476; (TS16, RNA in situ) PMID:17962963; 1 more
- Ntan1: (TS18, RNA in situ) PMID:10805755; (TS16, RNA in situ) PMID:10805755; 1 more
- Psmc2 (proteasome (prosome, macropain) 26S subunit, ATPase 2): (TS18, RNA in situ) PMID:9107682
- Mir103-1: (TS17, RNA in situ) PMID:20558326
- Sp1: (TS17, RNA in situ) PMID:26238476; (TS19, RNA in situ) PMID:26238476
- Ephb2: (TS15, RNA in situ) PMID:11403717
- Xpnpep2: (TS17, RNA in situ) PMID:26238476; (TS19, RNA in situ) PMID:26238476
- Myh3: (TS19, RNA in situ) PMID:9808779
- Wnt8a (WNT family member 8A): (TS17, RNA in situ) PMID:35831952; (TS19, RNA in situ) PMID:35831952
- Fgf9: (TS15, RT-PCR) PMID:33080014; (TS19, western) PMID:33080014; 4 more
- Prodh: (TS17, RT-PCR) PMID:14614146
- Krt5: (TS15, immunohistochemistry) PMID:26690418; (TS17, immunohistochemistry) PMID:26690418; 1 more
- Dynlt2b: (TS17, RNA in situ) PMID:26238476; (TS19, RNA in situ) PMID:26238476
- Tardbp: (TS17, knock-in reporter) PMID:20040602
- Mycn: (TS15, RNA in situ) PMID:11756639; (TS19, knock-in reporter) PMID:24397388; 1 more
- Smo: (TS17, RNA in situ) PMID:26238476; (TS19, RNA in situ) PMID:26238476
- Mir103-2: (TS17, RNA in situ) PMID:20558326
- Tesc: (TS19, RNA in situ) PMID:19345287
- Prrx1: (TS19, northern) PMID:16169709; (TS19, RT-PCR) PMID:15944189; 3 more
- Prelid2: (TS15, RNA in situ) PMID:19847657; (TS17, RNA in situ) PMID:19847657
- Fgf2: (TS17, RT-PCR) PMID:1374351; (TS19, RT-PCR) PMID:1374351
- Pimreg: (TS17, RNA in situ) PMID:19383357; (TS19, RNA in situ) PMID:19383357
- Slc25a1: (TS17, RT-PCR) PMID:14614146
- Gsc: (TS17, immunohistochemistry) PMID:9533949; (TS17, RNA in situ) PMID:8101169; 1 more
- Maml1: (TS15, RNA in situ) PMID:15019995; (TS19, RNA in situ) PMID:15019995; 1 more
- Whrn: (TS19, RNA in situ) PMID:26238476; (TS17, RNA in situ) PMID:26238476
- Crkl: (TS17, RT-PCR) PMID:14614146
- Tank: (TS19, RNA in situ) PMID:26238476; (TS17, RNA in situ) PMID:26238476
- Drc8: (TS19, RNA in situ) PMID:26238476; (TS17, RNA in situ) PMID:26238476
- Ier5: (TS19, RNA in situ) PMID:26238476; (TS17, RNA in situ) PMID:26238476
- Mkx: (TS19, RNA in situ) PMID:16824806; (TS17, RNA in situ) PMID:16408284
- Sap30: (TS17, RNA in situ) PMID:26238476; (TS17, RNA in situ) PMID:37551791; 2 more
- Mgmt (O-6-methylguanine-DNA methyltransferase): (TS17, RNA in situ) PMID:26238476; (TS19, RNA in situ) PMID:26238476
- Wnt3 (WNT family member 3): (TS15, RNA in situ) PMID:35831952; (TS19, RNA in situ) PMID:35831952; 1 more
- Ccnd1: (TS17, RNA in situ) PMID:21384471
- Sod3: (TS15, RNA in situ) PMID:21156216; (TS17, RNA in situ) PMID:21156216; 1 more
- Slc2a1: (TS17, RNA in situ) PMID:26238476; (TS19, RNA in situ) PMID:26238476
- Foxj3: (TS15, RNA in situ) PMID:15366017; (TS17, RNA in situ) PMID:15366017; 1 more
- Hook1: (TS17, RNA in situ) PMID:26238476; (TS19, RNA in situ) PMID:26238476
- Zbtb7a: (TS16, RNA in situ) PMID:9927193
- Bmpr1b: (TS19, RNA in situ) PMID:24098149; (TS19, RNA in situ) PMID:26238476; 1 more
- Gata5: (TS19, RNA in situ) PMID:26238476
- Prrx2: (TS15, RNA in situ) PMID:7577675; (TS17, RNA in situ) PMID:7577675
- Tbx18: (TS17, RNA in situ) PMID:11118889
- Dipk1c: (TS17, RNA in situ) PMID:26238476; (TS19, RNA in situ) PMID:26238476
- Fbxo41 (F-box protein 41): (TS19, RNA in situ) PMID:26238476; (TS17, RNA in situ) PMID:26238476; 1 more
- Rtn4r: (TS17, RT-PCR) PMID:14614146
- Usp29: (TS17, RNA in situ) PMID:10958632
- Ephb3: (TS16, RNA in situ) PMID:7947319
- Dynlt2a1: (TS17, RNA in situ) PMID:26238476; (TS19, RNA in situ) PMID:26238476
- Apcdd1: (TS19, RNA in situ) PMID:15465500; (TS15, RNA in situ) PMID:15465500; 1 more
- Fgfbp3: (TS19, RNA in situ) PMID:26238476; (TS17, RNA in situ) PMID:26238476
- Nfatc1: (TS17, RNA in situ) PMID:31591237
- Runx2: (TS17, RNA in situ) PMID:11969258; (TS19, RNA in situ) PMID:10213384
- Trmt112 (tRNA methyltransferase 11-2): (TS19, RNA in situ) PMID:22685353; (TS17, RNA in situ) PMID:22685353
- Nsun3: (TS17, RNA in situ) PMID:23816522; (TS15, RNA in situ) PMID:23816522
- Alx3: (TS17, RNA in situ) PMID:12124942; (TS17, RNA in situ) PMID:11520673; 2 more
- Wnt8b: (TS15, RNA in situ) PMID:35831952
- Irx6: (TS19, RNA in situ) PMID:20408909
- Ofd1: (TS17, RT-PCR) PMID:20920500; (TS17, western) PMID:20920500; 3 more
- Tpd52l1: (TS17, RNA in situ) PMID:26238476; (TS19, RNA in situ) PMID:26238476; 1 more
- Mbnl1: (TS15, RNA in situ) PMID:12915312; (TS19, RNA in situ) PMID:12915312
- Unc5c: (TS14, RNA in situ) PMID:42281473
- Lgr5: (TS19, RNA in situ) PMID:9920770
- Ptch1: (TS19, RNA in situ) PMID:16039644; (TS19, RNA in situ) PMID:9425131; 36 more
- Cldn11 (claudin 11): (TS19, RNA in situ) PMID:26238476; (TS17, RNA in situ) PMID:26238476
- Selenop: (TS19, RNA in situ) PMID:18956332; (TS17, RNA in situ) PMID:18956332
- Lbx1: (TS17, RNA in situ) PMID:10079225; (TS17, RNA in situ) PMID:8645601
- Spry2: (TS15, RNA in situ) PMID:10498682; (TS17, RNA in situ) PMID:10498682
- Stra6: (TS17, RNA in situ) PMID:8792610; (TS18, RNA in situ) PMID:8792610
- Tcf7l2: (TS19, RNA in situ) PMID:9784592; (TS17, RNA in situ) PMID:9784592
- Asb4: (TS15, RNA in situ) PMID:17636018; (TS19, RNA in situ) PMID:17636018; 1 more
- Wnt2: (TS19, RNA in situ) PMID:35831952; (TS17, RNA in situ) PMID:35831952
- Golga5 (golgin A5): (TS17, RNA in situ) PMID:28509431; (TS19, RNA in situ) PMID:28509431
- Lix1: (TS18, RNA in situ) PMID:12638132; (TS15, RNA in situ) PMID:12638132
- Scube1 (signal peptide, CUB domain, EGF-like 1): (TS17, RNA in situ) PMID:26238476; (TS19, RNA in situ) PMID:26238476; 1 more
- Gpx1: (TS19, RNA in situ) PMID:15789223; (TS17, RNA in situ) PMID:15789223
- Ier2: (TS17, RT-PCR) PMID:26238476; (TS17, RNA in situ) PMID:26238476; 1 more
- Ybx1: (TS19, RNA in situ) PMID:16954378
- Aplnr: (TS15, RNA in situ) PMID:10473142; (TS14, RNA in situ) PMID:10473142
- Igf1r: (TS19, RNA in situ) PMID:26238476; (TS17, RNA in situ) PMID:26238476
- Gjc1: (TS18, RNA in situ) PMID:10381888; (TS16, RNA in situ) PMID:10381888
- Cdh15: (TS19, RNA in situ) PMID:8404540
- Mir107: (TS17, RNA in situ) PMID:20558326
- Lmo1 (LIM domain only 1): (TS19, RNA in situ) PMID:21156168
- Hoxa11os: (TS19, RNA in situ) PMID:9342041; (TS19, RNA in situ) PMID:7789268; 1 more
- Gjb2 (gap junction protein, beta 2): (TS17, RNA in situ) PMID:20510229
- Wnt6: (TS17, RNA in situ) PMID:35831952; (TS19, RNA in situ) PMID:35831952; 2 more
- Ociad1 (OCIA domain containing 1): (TS17, RNA in situ) PMID:12889067; (TS15, RNA in situ) PMID:12889067
- Eomes: (TS19, RNA in situ) PMID:10407135; (TS19, RNA in situ) PMID:26238476
- Nog: (TS19, knock-in reporter) PMID:21509901; (TS19, RNA in situ) PMID:24098149
- Dock9 (dedicator of cytokinesis 9): (TS18, RNA in situ) PMID:22987639
- Rspo4: (TS19, RNA in situ) PMID:26238476; (TS17, RNA in situ) PMID:26238476
- Bcr: (TS17, RT-PCR) PMID:14614146
- Rarg (retinoic acid receptor, gamma): (TS18, RNase protection) PMID:1334737; (TS14, RNA in situ) PMID:2161730; 8 more
- Col11a2 (collagen, type XI, alpha 2): (TS16, RT-PCR) PMID:7836472; (TS18, RT-PCR) PMID:7836472
- Atrx: (TS19, RNA in situ) PMID:21672208
- Ralgps2: (TS17, RNA in situ) PMID:26238476; (TS19, RNA in situ) PMID:26238476; 1 more
- Uty: (TS19, RT-PCR) PMID:8944031
- Hoxb6: (TS15, RNA in situ) PMID:8770553; (TS17, RNA in situ) PMID:27453501; 2 more
- Hoxd4: (TS19, RNA in situ) PMID:23913823; (TS17, RT-PCR) PMID:22872084; 4 more
- Casp3: (TS18, immunohistochemistry) PMID:28887018
- Larp1: (TS17, RNA in situ) PMID:10878606
- Klf3: (TS17, RNA in situ) PMID:26238476; (TS19, RNA in situ) PMID:26238476
- Dync1i2: (TS17, RNA in situ) PMID:10049579
- Mtdh: (TS15, immunohistochemistry) PMID:20736086; (TS17, immunohistochemistry) PMID:20736086
- Cdc50b: (TS19, RNA in situ) PMID:26238476; (TS17, RNA in situ) PMID:26238476
- Rapgef5 (Rap guanine nucleotide exchange factor (GEF) 5): (TS17, RNA in situ) PMID:31163262; (TS15, RNA in situ) PMID:31163262
- Myog: (TS19, RNA in situ) PMID:17974128; (TS19, RNA in situ) PMID:9808779; 11 more
- Hoxb7: (TS17, RNA in situ) PMID:8541217
- Hoxc6: (TS14, immunohistochemistry) PMID:1292571; (TS19, immunohistochemistry) PMID:1292571; 3 more
- Runx3: (TS19, RNA in situ) PMID:26238476; (TS17, RNA in situ) PMID:26238476
- Tmed2: (TS15, RNA in situ) PMID:20178780
- Jag1: (TS17, RNA in situ) PMID:17400206; (TS17, RNA in situ) PMID:12244551; 3 more
- Myf5: (TS17, RT-PCR) PMID:1374351; (TS18, knock-in reporter) PMID:20978076; 13 more
- Gli3: (TS14, RNA in situ) PMID:16989801; (TS19, RNA in situ) PMID:9438426; 23 more
- Sim1: (TS17, RNA in situ) PMID:8812055
- Tbx1: (TS17, RT-PCR) PMID:14614146; (TS17, RNA in situ) PMID:32107392; 1 more
- Bcl2: (TS19, immunohistochemistry) PMID:8030757
- Spry4: (TS19, RT-PCR) PMID:20962035; (TS17, RNA in situ) PMID:10498682; 2 more
- Dhh: (TS17, RNA in situ) PMID:29729398
- Trim28: (TS15, RNA in situ) PMID:14613977
- Perp: (TS15, RNA in situ) PMID:15797384
- Tpcn1: (TS19, RNA in situ) PMID:26238476; (TS17, RNA in situ) PMID:26238476
- Net1: (TS18, RNA in situ) PMID:22987639
- Rai1 (retinoic acid induced 1): (TS17, knock-in reporter) PMID:15746153
- Frmd8: (TS17, RNA in situ) PMID:26238476; (TS19, RNA in situ) PMID:26238476
- Hmgb2 (high mobility group box 2): (TS17, RNA in situ) PMID:37551791; (TS19, RNA in situ) PMID:37551791
- Pappa (pregnancy-associated plasma protein A): (TS17, RNA in situ) PMID:14973274; (TS19, RNA in situ) PMID:14973274
- Zfp281: (TS17, RNA in situ) PMID:26238476; (TS19, RNA in situ) PMID:26238476
- Gdf10: (TS19, RT-PCR) PMID:15944189
- Myl4: (TS19, RNA in situ) PMID:26238476
- Pbx3: (TS17, RNA in situ) PMID:16434237; (TS15, RNA in situ) PMID:16434237
- Mlf1: (TS19, RNA in situ) PMID:21156168
- Sim2: (TS17, RNA in situ) PMID:8561800; (TS18, RNA in situ) PMID:8561800
- Hoxc8: (TS17, immunohistochemistry) PMID:9723177; (TS15, immunohistochemistry) PMID:9723177
- Hes1: (TS15, RNA in situ) PMID:19609448
- Etv5: (TS15, RNA in situ) PMID:11578874; (TS15, RNA in situ) PMID:9285689
- Smoc1: (TS19, RNA in situ) PMID:26238476; (TS17, RT-PCR) PMID:26238476; 5 more
- Alg13: (TS17, RNA in situ) PMID:26238476; (TS19, RNA in situ) PMID:26238476
- Dusp6: (TS19, RNA in situ) PMID:11960712; (TS17, RNA in situ) PMID:31956913; 3 more
- Cdca4: (TS17, RNA in situ) PMID:16546331; (TS19, RNA in situ) PMID:16546331
- Trps1: (TS19, RNA in situ) PMID:14516672; (TS17, RNA in situ) PMID:14516672; 1 more
- Ncor2: (TS19, RNA in situ) PMID:26238476; (TS17, RNA in situ) PMID:26238476
- Gria2: (TS19, RNA in situ) PMID:21156168
- Prkd3: (TS16, immunohistochemistry) PMID:18439271
- Lypd6: (TS19, RNA in situ) PMID:26238476; (TS17, RNA in situ) PMID:26238476; 1 more
- Nkx3-2: (TS19, RNA in situ) PMID:9256352; (TS19, RNA in situ) PMID:31169497
- Hoxb8: (TS15, RNA in situ) PMID:9834182; (TS15, RNA in situ) PMID:7915198; 3 more
- Lrrc20: (TS17, RNA in situ) PMID:26238476; (TS19, RNA in situ) PMID:26238476
- Sufu (SUFU negative regulator of hedgehog signaling): (TS18, RNA in situ) PMID:10920228
- Ntaq1: (TS19, RNA in situ) PMID:26238476; (TS17, RNA in situ) PMID:26238476
- Vps25: (TS15, RNA in situ) PMID:37573008; (TS19, RNA in situ) PMID:37573008; 1 more
- Id1: (TS18, RNA in situ) PMID:34822715
- Vps36: (TS15, RNA in situ) PMID:37573008; (TS17, RNA in situ) PMID:37573008; 1 more
- Defb21 (defensin beta 21): (TS17, RNA in situ) PMID:26238476; (TS19, RNA in situ) PMID:26238476
- Rgs19: (TS19, RNA in situ) PMID:26238476; (TS17, RNA in situ) PMID:26238476
- Ufd1: (TS17, immunohistochemistry) PMID:14614146; (TS17, RT-PCR) PMID:14614146; 1 more
- Actc1 (actin, alpha, cardiac muscle 1): (TS19, RNA in situ) PMID:8404540; (TS19, immunohistochemistry) PMID:1893870
- Hey2: (TS19, RNA in situ) PMID:10415358
- Hdnr: (TS16, RNA in situ) PMID:31422919
- Zfp704: (TS19, RNA in situ) PMID:26238476; (TS17, RNA in situ) PMID:26238476
- Pax9: (TS19, RNA in situ) PMID:26238476; (TS19, RNA in situ) PMID:19422820; 6 more
- Trim59: (TS19, RNA in situ) PMID:26238476; (TS17, RNA in situ) PMID:26238476
- Zfp933: (TS17, RNA in situ) PMID:26238476; (TS19, RNA in situ) PMID:26238476
- Cxcr4: (TS17, immunohistochemistry) PMID:16166380
- Dgcr8: (TS17, RT-PCR) PMID:14614146; (TS17, RNA in situ) PMID:14614146
- Hs6st3 (heparan sulfate 6-O-sulfotransferase 3): (TS18, RNA in situ) PMID:15499561
- Tfap2c: (TS17, RNA in situ) PMID:20510229; (TS15, RNA in situ) PMID:8808408
- Ets2: (TS17, RNA in situ) PMID:12128217; (TS19, RNA in situ) PMID:12128217
- Hhip: (TS17, RT-PCR) PMID:26238476; (TS17, RT-PCR) PMID:25448692; 2 more
- Bmp2: (TS19, RNA in situ) PMID:26238476; (TS18, RNA in situ) PMID:9671585; 3 more
- Nefm: (TS18, immunohistochemistry) PMID:17954614
- Gabpb1: (TS15, RNA in situ) PMID:15656975; (TS17, RNA in situ) PMID:15656975
- Pcna: (TS19, western) PMID:33080014; (TS17, western) PMID:33080014; 1 more
- Vasn: (TS19, RNA in situ) PMID:22426063; (TS15, RNA in situ) PMID:22426063; 4 more
- Plppr2 (phospholipid phosphatase related 2): (TS19, RNA in situ) PMID:26238476; (TS17, RNA in situ) PMID:26238476
- Erg: (TS17, RNA in situ) PMID:10704859
- Barx1: (TS19, RNA in situ) PMID:7669690
- Rspo2: (TS17, knock-in reporter) PMID:18067586
- Ankrd54: (TS16, RNA in situ) PMID:19064729
- Tubg2: (TS15, immunohistochemistry) PMID:20665884
- Igdcc3: (TS17, RNA in situ) PMID:26238476; (TS17, RNA in situ) PMID:9507132; 4 more
- Kat6b: (TS19, knock-in reporter) PMID:14766340
- Nsun6: (TS15, RNA in situ) PMID:23816522; (TS17, RNA in situ) PMID:23816522
- Lhx2: (TS15, RNA in situ) PMID:10518547
- Fzd4: (TS19, RNA in situ) PMID:35831952
- P3h3: (TS19, RNA in situ) PMID:18798549; (TS19, RNA in situ) PMID:19652424; 2 more
- Fscn1: (TS15, RNA in situ) PMID:15465486; (TS17, RNA in situ) PMID:15465486
- Mir130a: (TS17, RNA in situ) PMID:20558326
- Igfbp3: (TS17, RNA in situ) PMID:9685224; (TS15, RNA in situ) PMID:9685224
- Trim71: (TS15, RNA in situ) PMID:16247770; (TS15, RNA in situ) PMID:16477647; 2 more
- Hspg2: (TS16, immunohistochemistry) PMID:8951060
- Tshz2: (TS17, RNA in situ) PMID:10704881
- Nsun2: (TS15, RNA in situ) PMID:23816522; (TS17, RNA in situ) PMID:23816522
- Mif: (TS17, RNA in situ) PMID:10473131
- Fgf11: (TS17, RNA in situ) PMID:32107392
- Igfbp2: (TS16, RNA in situ) PMID:10926090; (TS19, RNA in situ) PMID:9685224; 2 more
- Hoxa4: (TS16, RNA in situ) PMID:2576648
- Kif13a: (TS15, RNA in situ) PMID:11374900; (TS19, RNA in situ) PMID:11374900; 1 more
- Tubg1: (TS15, immunohistochemistry) PMID:20665884
- Atf4: (TS16, RNA in situ) PMID:11025215
- Grk2: (TS17, RNA in situ) PMID:11044616; (TS15, RNA in situ) PMID:11044616
- Plppr1: (TS17, RNA in situ) PMID:26238476; (TS19, RNA in situ) PMID:26238476
- Rnu6atac: (TS15, RNA in situ) PMID:25492806; (TS17, RNA in situ) PMID:25492806
- Itga6: (TS19, immunohistochemistry) PMID:15739233
- Shox2: (TS16, RNA in situ) PMID:9466998; (TS14, RNA in situ) PMID:10749976; 15 more
- Fzd3: (TS15, RNA in situ) PMID:35831952; (TS17, RNA in situ) PMID:35831952; 2 more
- Rspry1: (TS17, RT-PCR) PMID:26365341; (TS19, RT-PCR) PMID:26365341
- Dmpk: (TS18, RNA in situ) PMID:12915312
- Dusp9: (TS15, knock-in reporter) PMID:16135819
- Cldn9: (TS17, RNA in situ) PMID:26238476; (TS19, RNA in situ) PMID:26238476
- Rbbp7: (TS17, RNA in situ) PMID:12376095
- Alx1: (TS17, RNA in situ) PMID:11520673
- Twist1: (TS17, RNA in situ) PMID:7958419; (TS17, RNA in situ) PMID:7589808; 2 more
- Gfra2: (TS19, RT-PCR) PMID:15944189
- Tbx5: (TS14, RNA in situ) PMID:27026076; (TS14, RNA in situ) PMID:42281473; 22 more
- Rapsn: (TS19, RNA in situ) PMID:18252226
- Fzd9: (TS15, RNA in situ) PMID:35831952; (TS17, RNA in situ) PMID:35831952; 1 more
- Wnt4: (TS19, RNA in situ) PMID:35831952; (TS19, RNA in situ) PMID:18364260; 2 more
- Prdm1: (TS17, RT-PCR) PMID:26238476; (TS15, knock-in reporter) PMID:22987638; 3 more
- Xpa: (TS19, RNA in situ) PMID:26238476; (TS17, RNA in situ) PMID:26238476
- Fgf10 (fibroblast growth factor 10): (TS17, RNA in situ) PMID:15328019; (TS17, RNA in situ) PMID:21384471; 6 more
- Flcn (folliculin): (TS17, RNA in situ) PMID:19850877
- Thap1: (TS17, RNA in situ) PMID:26238476; (TS19, RNA in situ) PMID:26238476
- Stxbp6: (TS17, RNA in situ) PMID:26238476; (TS19, RNA in situ) PMID:26238476
- Vgll2: (TS19, RNA in situ) PMID:14516696; (TS17, RNA in situ) PMID:19118645; 1 more
- Slitrk6: (TS17, RNA in situ) PMID:14643680
- Inha: (TS17, RNA in situ) PMID:26238476; (TS19, RNA in situ) PMID:26238476
- Cyp26b1: (TS16, RNA in situ) PMID:11520679; (TS18, RNA in situ) PMID:11520679; 9 more
- Dach2: (TS17, RNA in situ) PMID:11287190; (TS19, RNA in situ) PMID:11287190
- Rnu12: (TS15, RNA in situ) PMID:25492806; (TS17, RNA in situ) PMID:25492806
- Umps: (TS17, RNA in situ) PMID:22692683
- Zeb1: (TS15, RNA in situ) PMID:9389660; (TS15, knock-in reporter) PMID:42121129; 2 more
- Dhodh (dihydroorotate dehydrogenase): (TS17, RNA in situ) PMID:22692683
- Crebbp: (TS15, RNA in situ) PMID:19598128
- 4921524J17Rik: (TS17, RNA in situ) PMID:26238476; (TS19, RNA in situ) PMID:26238476
- Gmnn: (TS19, knock-in reporter) PMID:32450229
- Sall1: (TS17, RT-PCR) PMID:26238476; (TS17, RNA in situ) PMID:11404093; 2 more
- Mirg: (TS19, RNA in situ) PMID:22033866
- Sall3 (spalt like transcription factor 3): (TS17, RNA in situ) PMID:26238476; (TS17, RT-PCR) PMID:26238476; 1 more
- Trp53rkb: (TS17, RNA in situ) PMID:26238476; (TS19, RNA in situ) PMID:26238476
- Akr1a1: (TS15, RNA in situ) PMID:10842086
- Ube2t: (TS19, RNA in situ) PMID:26238476; (TS17, RNA in situ) PMID:26238476
- Papss2: (TS19, RNA in situ) PMID:15944189; (TS19, RT-PCR) PMID:15944189
- Vcan: (TS15, RNA in situ) PMID:33560225; (TS17, RNA in situ) PMID:33560225; 2 more
- Adamts19: (TS17, RT-PCR) PMID:26238476; (TS17, RNA in situ) PMID:26238476; 1 more
- Agtr2: (TS17, RNA in situ) PMID:24288149
- Baz2b: (TS17, RNA in situ) PMID:26238476; (TS19, RNA in situ) PMID:26238476
- Strap: (TS15, RNA in situ) PMID:33230114
- Rnu4atac: (TS17, RNA in situ) PMID:25492806; (TS15, RNA in situ) PMID:25492806
- Nsun7: (TS17, RNA in situ) PMID:23816522; (TS15, RNA in situ) PMID:23816522
- Mir130b: (TS17, RNA in situ) PMID:20558326
- Mustn1: (TS17, RNA in situ) PMID:19410023; (TS17, RNA in situ) PMID:20130207; 2 more
- Msx2: (TS19, RNA in situ) PMID:8861098; (TS19, RNA in situ) PMID:9207129; 8 more
- Foxn2 (forkhead box N2): (TS15, RNA in situ) PMID:12351180
- Panx1: (TS19, RNA in situ) PMID:26453396; (TS15, RNA in situ) PMID:26453396; 1 more
- Col2a1: (TS19, RNA in situ) PMID:11254354; (TS19, RNA in situ) PMID:28169396; 4 more
- Wnt5b: (TS15, RNA in situ) PMID:35831952; (TS17, northern) PMID:2279700; 1 more
- Gabpa: (TS17, RNA in situ) PMID:15656975; (TS15, RNA in situ) PMID:15656975
- Rara: (TS18, RNase protection) PMID:1334737; (TS17, RNA in situ) PMID:12941622; 1 more
- Arhgef3 (Rho guanine nucleotide exchange factor 3): (TS19, RNA in situ) PMID:26238476; (TS17, RNA in situ) PMID:26238476
- Dlx2: (TS17, RNA in situ) PMID:10603340
- Hoxd12: (TS18, RNA in situ) PMID:22708793; (TS16, RNA in situ) PMID:1676674; 17 more
- Ihh: (TS17, RNA in situ) PMID:29729398
- Evx2: (TS17, RNA in situ) PMID:8978698
- Pmepa1: (TS17, RNA in situ) PMID:26238476; (TS19, RNA in situ) PMID:26238476
- Col1a1: (TS15, RNA in situ) PMID:8785585
- Mir370: (TS19, RNA in situ) PMID:23399934; (TS17, RNA in situ) PMID:23399934; 1 more
- Grcc10: (TS19, RNA in situ) PMID:26238476; (TS17, RNA in situ) PMID:26238476
- Zdhhc8: (TS17, RT-PCR) PMID:14614146; (TS17, RNA in situ) PMID:14614146
- Olfm1: (TS16, RNA in situ) PMID:12385760
- Hmga1: (TS17, RNA in situ) PMID:26238476; (TS17, RNA in situ) PMID:8957086; 1 more
- Emx2: (TS19, RNA in situ) PMID:11254354; (TS18, RNA in situ) PMID:11254354
- Ptma: (TS15, RNA in situ) PMID:7851522
- Epha4: (TS15, RNA in situ) PMID:11403717
- Klf9: (TS19, RNA in situ) PMID:26238476; (TS17, RT-PCR) PMID:26238476; 1 more
- Wnt7a: (TS15, RNA in situ) PMID:35831952; (TS19, RNA in situ) PMID:35831952; 2 more
- Rxrg: (TS17, RNA in situ) PMID:12941622
- Gm29348: (TS15, RT-PCR) PMID:33568816
- Barx2: (TS19, RNA in situ) PMID:15800003
- Epha3: (TS19, RT-PCR) PMID:15944189; (TS19, RNA in situ) PMID:26238476; 2 more
- Efna2: (TS18, RNA in situ) PMID:7522971
- Frzb: (TS15, RNA in situ) PMID:9671940; (TS15, RNA in situ) PMID:9178261; 2 more
- Trim62: (TS17, RNA in situ) PMID:26238476; (TS19, RNA in situ) PMID:26238476
- Ttc36 (tetratricopeptide repeat domain 36): (TS19, RNA in situ) PMID:26238476; (TS17, RNA in situ) PMID:26238476
- Mki67 (antigen identified by monoclonal antibody Ki 67): (TS19, western) PMID:33080014; (TS19, RNA in situ) PMID:9196061; 3 more
- Col1a2: (TS15, RNA in situ) PMID:8785585
- Ndn: (TS16, RNA in situ) PMID:14643685
- Arhgap8: (TS17, RNA in situ) PMID:26238476; (TS19, RNA in situ) PMID:26238476
- Fgf12: (TS17, RNA in situ) PMID:9232594

Structure: forelimb bud
Identifier: EMAPA:16406
Parent terms: is a limb bud
Child terms with annotated genes: forelimb bud ectoderm (207); forelimb bud mesenchyme (312); future arm (41); handplate (164)
